Set: dihydroxy-vitamin D3
Species: Homo sapiens
Database: Harmonizome dataset CTD Gene-Chemical Interactions
Link: http://ctdbase.org/detail.go?type=chem&acc=C118756
Set type: chemical
Association: gene-chemical associations by manual literature curation
Measurement: association by literature curation

Genes (13):
FKBP1A MED1 NCOA1 NCOA2 NCOA3 NR0B1 NR0B2 NRIP1 PPARGC1A PPARGC1B RXRA UCP2 VDR
